Organism: Rattus norvegicus
Source: miEAA, miRWalk GO mature

microRNAs (8):
- rno-let-7a-5p
- rno-let-7d-5p
- rno-let-7e
- rno-let-7e-5p
- rno-miR-1-3p
- rno-miR-206-3p
- rno-miR-320-3p
- rno-miR-494-3p

microRNA set: GO0048661 positive regulation of smooth muscle cell proliferation
